phagocytosis (GO:0006909)
Danio rerio, FishEnrichr library GO Biological Process 2018

Set type: genes annotated to a Gene Ontology biological process

Genes (20):
ighv4-5, ighv4-7, si:ch211-180a12, txndc5, atp6v0a1a, jmjd6, si:ch73-40a2, ighd, ighv4-1, mertka, ighz, si:ch211-1a19, igic1s1, ighv6-2, marco, ighv2-1, met, havcr1, ywhaba, ighv4-2
